distal arthrogryposis type 2B2
Rattus norvegicus, Rat Genome Database disease ontology annotations

A distal arthrogryposis type 2B that has material basis in heterozygous mutation in the TNNT3 gene on chromosome 11p15.5.

Identifier: DOID:0111601
Synonyms: DA2B2; TNNT3-RELATED CONDITION
Parent terms: is a autosomal dominant disease; is a distal arthrogryposis type 2B
Evidence codes: ISO sequence orthology

Genes annotated directly (1):
- Tnnt3 (troponin T3, fast skeletal type): ISO from OMIM; ISO from ClinVar PMID:17576681
